CD8+ T cell, Blood
Homo sapiens, CellMarker 2.0

Cell Ontology: CL:0000625
Papers: CD30 expression by CD8+ T cells producing type 2 helper cytokines. Evidence for large numbers of CD8+CD30+ T cell clones in human immunodeficiency virus infection. The Journal of experimental medicine 1994 (PMID 7964515) | Cutting edge: cytolytic effector function in human circulating CD8+ T cells closely correlates with CD56 surface expression. Journal of immunology (Baltimore, Md. : 1950) 2000 (PMID 10640724) | Importance of the CD3 marker for evaluating changes in rhesus macaque CD4/CD8 T-cell ratios. Cytometry 2000 (PMID 10754519) | Single-cell RNA-seq denoising using a deep count autoencoder. Nature communications 2019 (PMID 30674886) | Multiplexed enrichment and genomic profiling of peripheral blood cells reveal subset-specific immune signatures. Science advances 2019 (PMID 30746468) | Sex Differences in Older Adults' Immune Responses to Seasonal Influenza Vaccination. Frontiers in immunology 2019 (PMID 30873150) | Mass Cytometry Identifies Distinct Subsets of Regulatory T Cells and Natural Killer Cells Associated With High Risk for Type 1 Diabetes. Frontiers in immunology 2019 (PMID 31130961) | Candidate Markers for Stratification and Classification in Rheumatoid Arthritis. Frontiers in immunology 2019 (PMID 31338093)
Tissue: Blood
Condition: normal

Marker genes (35):
- ABO (ABO, alpha 1-3-N-acetylgalactosaminyltransferase and alpha 1-3-galactosyltransferase): experiment (PMID 32328061)
- Bur1: experiment (PMID 32338606)
- CCR7 (C-C motif chemokine receptor 7): experiment (PMID 34484194, 34531370)
- CD28 (CD28 molecule): experiment (PMID 35397197)
- CD3: company (PMID ); experiment (PMID 10754519, 30873150, 31130961, 31471299, 34925369, 35460236); review (PMID 35116020)
- CD38 (CD38 molecule): experiment (PMID 32709840)
- CD3D (CD3 delta subunit of T-cell receptor complex): experiment (PMID 32554932, 34484194)
- CD3E (CD3 epsilon subunit of T-cell receptor complex): experiment (PMID 34899693)
- CD8A (CD8 subunit alpha): experiment (PMID 31338093, 33959124)
- CD8B (CD8 subunit beta): experiment (PMID 34899693, 35027754)
- CDK12 (cyclin dependent kinase 12): experiment (PMID 32338606)
- CDK7 (cyclin dependent kinase 7): experiment (PMID 32338606)
- CDK9 (cyclin dependent kinase 9): experiment (PMID 32338606)
- EFGF: experiment (PMID 33720266)
- ERBB2 (erb-b2 receptor tyrosine kinase 2): reported as HER2; experiment (PMID 33720266)
- GPR183 (G protein-coupled receptor 183): experiment (PMID 34531370)
- GVHD: experiment (PMID 35095851)
- GWAS: experiment (PMID 32117222)
- GZMA (granzyme A): experiment (PMID 33674591)
- H1781: experiment (PMID 33720266)
- HLA-A (major histocompatibility complex, class I, A): experiment (PMID 35222422)
- HLA-B (major histocompatibility complex, class I, B): experiment (PMID 35222422)
- HLA-C (major histocompatibility complex, class I, C): experiment (PMID 35222422)
- HLA-DR: experiment (PMID 32709840)
- HLA-II: experiment (PMID 35222422)
- Kin28: experiment (PMID 32338606)
- MYC-1: experiment (PMID 32328061)
- NCAM1 (neural cell adhesion molecule 1): reported as CD56; experiment (PMID 10640724)
- NKG7 (natural killer cell granule protein 7): experiment (PMID 35027754)
- SELL (selectin L): experiment (PMID 34531370)
- TCRβ: experiment (PMID 32328061)
- TLR1 (toll like receptor 1): experiment (PMID 32885941)
- TLR10 (toll like receptor 10): experiment (PMID 32885941)
- TLR6 (toll like receptor 6): experiment (PMID 32885941)
- TNFRSF8 (TNF receptor superfamily member 8): reported as CD30; experiment (PMID 7964515)
